# dGMP catabolic process (GO:0046055)

Organism: Mus musculus
Source: miEAA, GO Annotations indirect mature

microRNAs (9):
mmu-miR-207, mmu-miR-712-5p, mmu-miR-324-3p, mmu-miR-188-3p, mmu-miR-292a-5p, mmu-miR-1894-5p, mmu-miR-3057-3p, mmu-miR-290a-5p, mmu-miR-692
